regulation of myoblast fusion
Mus musculus, Gene Ontology annotations

Any process that modulates the frequency, rate or extent of myoblast fusion.

Identifier: GO:1901739
Parent terms: is a regulation of syncytium formation by plasma membrane fusion
Regulates: regulates myoblast fusion
Child terms with annotated genes: negative regulation of myoblast fusion (50); positive regulation of myoblast fusion (18)
Aspect: biological process
Evidence codes: IBA biological aspect of ancestor; IMP mutant phenotype

Genes annotated directly (2):
- Myog (myogenin): involved in, IMP PMID:21465538
- Plekho1 (pleckstrin homology domain containing O1): involved in, IBA

Further genes annotated to more specific terms (68):
Adgrb1, Capn2, Ccl8, Cd53, Cflar, Cxcl10, Cxcl12, Cxcl9, Ehd1, Ehd2, Flt3l, Gdf15, Il36g, Il4, Il4ra, Mapk14, Myod1, Nfatc2, Ripor2, Rpl10, Rpl10a, Rpl11, Rpl12, Rpl13, Rpl13a,
Rpl14, Rpl15, Rpl17, Rpl18, Rpl18a, Rpl19, Rpl21, Rpl23, Rpl23a, Rpl24, Rpl26, Rpl27, Rpl27a, Rpl28, Rpl29, Rpl30, Rpl31, Rpl32, Rpl34, Rpl35, Rpl35a, Rpl36, Rpl36a, Rpl37, Rpl37a,
Rpl38, Rpl39, Rpl3l, Rpl4, Rpl41, Rpl5, Rpl6, Rpl7, Rpl7a, Rpl8, Rpl9, Rplp0, Rplp1, Rplp2, Scgb3a1, Tmem182, Tnfsf14, Uba52
